Organism: Homo sapiens
Source: MSigDB 2026.2.Hs, GO biological process

Members (233):
ABL1 ABRAXAS1 ACTB ACTL6A ACTL6B ACTR2 ACTR8 AGER APLF APTX ARID1A ARID1B ARID2 ATM ATR ATRIP ATXN7 ATXN7L3 AUNIP AXIN2 BABAM1 BABAM2 BARD1 BCL7A BCL7B
BCL7C BKGD BRCA1 BRCC3 BRD7 BRD8 C1QBP CBX8 CCDC117 CDK9 CEBPG CGAS CHEK1 CREBBP CSNK2A1 CYREN DDX11 DEK DHX9 DMAP1 DPF1 DPF2 DPF3 DYRK1A EGFR
ENY2 EP300 EP400 EPC1 EPC2 ERCC6 ERCC8 EYA1 EYA2 EYA3 EYA4 FAM168A FANCB FBH1 FGF10 FH FIGNL1 FIRRM FMN2 FOXM1 FUS H2AX HDAC10 HDGFL2 HELB
HELQ HMGA2 HMGB1 HSF1 ING3 INO80 INO80C INO80D KAT2A KAT2B KAT5 KAT7 KDM1A KDM4D KHDC3L KLHL15 KMT5A KMT5B KMT5C LIG3 MAD2L2 MAGEF1 MARCHF6-DT MBTD1 MEAF6
MGMT MIR221 MORF4L1 MORF4L2 MRE11 MRGBP MRNIP NBN NFRKB NPAS2 NUDT16L1 OGG1 OOEP OTUB1 PARG PARP1 PARP3 PARPBP PBRM1 PCNA PELI1 PHF10 PIAS4 PLK1 PML
PNKP POLB POLH POLQ POT1 PPP4C PPP4R2 PPP4R3A PPP4R3B PPP4R3C PRKCD PRKCG PRKDC PRMT1 RAD50 RAD51 RAD51AP1 RAD52 RADX RIF1 RIOX1 RNF126 RNF168 RNF169 RNF8
RPA2 RPS3 RTEL1 RUVBL1 RUVBL2 SENP3 SETD2 SETD7 SETMAR SF3B3 SF3B5 SGF29 SHLD1 SHLD2 SHLD3 SIRT1 SIRT6 SIRT7 SKP2 SLF1 SLF2 SMARCA2 SMARCA4 SMARCB1 SMARCC1
SMARCC2 SMARCD1 SMARCD2 SMARCD3 SMARCE1 SMCHD1 SPIDR SPIRE1 SPIRE2 SUPT20H SUPT3H SUPT7L TADA1 TADA2B TADA3 TAF10 TAF12 TAF2 TAF4 TAF5 TAF5L TAF6 TAF6L TAF7 TAF9
TDP1 TERF2 TERF2IP TEX15 TFIP11 TFPT TIGAR TIMELESS TMEM161A TOP2B TP53BP1 TRIM28 TRRAP TWIST1 UBE2N UBE2V1 UBE2V2 UBQLN4 UCHL3 UIMC1 USP1 USP22 USP51 VPS72 WAS
WDR48 WHR1 WRAP53 XRCC1 YEATS4 YY1 ZCWPW1 ZNF365

Set: GOBP_REGULATION_OF_DNA_REPAIR
regulation of DNA repair
Exact source: GO:0006282
